Disease: cardia cancer
Species: Homo sapiens
Database: Alliance of Genome Resources disease annotations
Description: A cancer located in the gastric cardia.
Identifier: DOID:10548
Synonyms: Ca cardia - stomach; malignant neoplasm of cardia of stomach
Parent terms: is a stomach cancer
Child terms with annotated genes: gastric cardia carcinoma (2)
Evidence codes: IAGP association of genotype and phenotype

Shown not to apply (1):
- MTHFR (methylenetetrahydrofolate reductase): not implicated, IAGP PMID:24615072

Further genes annotated to more specific terms (2):
- ALB (albumin)
- XRCC1 (X-ray repair cross complementing 1)
